ZNF329 (zinc finger protein 329)
Homo sapiens, ChEA3 tissue library, skin

Content: genes co-expressed with the factor in samples of this tissue

Co-expressed genes (300):
SAG, ZNF556, ZBTB8B, NPFFR1, PDZD7, C5AR2, RBM22P2, ZNF716, WDR31, ZNF766, RP11-307A17.2, CTD-2521M24.4, ZNF969P, RP11-44F14.1, NCMAP, SLC4A8, CTRC, RP11-617J18.1, A1BG, CRX, GEMIN6, SLC5A5, ACBD7, CYP1A2, C2orf92,
MORN3, AP006285.1, AP006285.2, AC073065.3, SLC26A8, YWHAQP5, ZNF8, ZBTB3, FCAR, RP11-77H9.1, RP11-15G8.1, MEFV, METTL2B, MRPS17P1, RP11-586D19.1, RP11-286N22.8, CA5A, SPIB, TSLIG3C, LRRC74B, PTCHD1, KCNE3, NMNAT1, PRR19, TMEM236,
SPATA21, NLRP12, ZNF382, FRRS1L, ATP1A4, HCAR1, CHST6, SLC28A2, NUGGC, CDC20B, ATCAY, RP11-551L14.4, HAMP, PDE4C, P2RX5-TAX1BP3, ZNF793, LRRD1, ZNF557, RP1-296G17.3, PABIR3, ZNF674, WNT9B, KIR3DX1, AC016712.1, AP4S1,
EFCAB11, ZBTB8A, KLB, ZNF620, CFAP92, ZNF665, AC110926.4, DACT3, RP11-169L17.3, BCL2L15, SSTR2, MEIOC, STMND1, TERB1, KCNA7, TCF23, ZNF844, ABHD1, ZNF774, F2RL3, KIF6, CCDC158, FFAR4, PTGES3L, TMEM213,
ST18, CFAP97D1, NIBAN3, SCIMP, CEACAM22P, HINFP, STRC, SVOP, LINC03042, ZNF850, SULT2A1, ZNF713, PLA2G4C, MYT1L, IFT22, ZNF785, USHBP1, CRPPA, PSPN, RP11-231P20.2, IZUMO2, RASGRP3, SYT5, ZNF169, ZNF90,
ZNF70, MOBP, ASGR1, IZUMO1, BCAS4, ZNF554, ADGRD2, AGXT, OLA1P2, ZNF385C, DRAXIN, CABP4, FAM227A, DGKB, PLEKHD1, CATSPERG, LRRC74BNL, RPLP0P2, BEND2, ASB18, CTCFL, KCTD19, CPAMD8, CTD-2245F17.3, SCLY,
PCDHB9, BCL2L14, NICN1, TRIM73, AC063976.7, ZNF283, CYP3A43, CCNB3P1, DAND5, SPMIP5, MTFMT, MRLN, PDCD6IPP2, SLC27A5, ZNF724, SMIM31, KCNG4, LILRA2, ADAM29, KLHL33, SLC25A33, CCDC198, SLC19A3, RP11-680E19.1, IL12RB1,
AC009967.3, NIM1K, RIMS2, RP11-804M7.1, ZNF835, ZNF490, SLC13A5, ZFR2, CMB9-22P13.1, TLR10, PPP5D1P, ENPP6, RP5-1000K24.2, GABRG3, MAST1, ZNF383, C2orf81, AC005176.2, TLCD3B, MTCO1P25, ARL11, RP5-961K14.2, TAF8, TMEM105, CHRNA7,
FUT1, RP11-365F18.3, CYP8B1, SIGLEC11, IAPP, KCNK3, OR51E2, GTF2IRD2, DMC1, MSANTD1, RP11-153I24.5, ACOXL, CEP76, RPS6P20, RP11-583F2.1, DDX52, ZNF486, PKD1L2, MPLKIP, CCDC38, DHODH, FFAR2, MCF2L2, TMEM266, GATAD1,
POLN, RP11-153M7.3, AC156455.2, RP1L1, GRM6, AGBL4, SPACA6, CRIPTO3, CIBAR1P2, SLC14A2, PRR27, ZKSCAN3, MTND4P30, RP11-570L14.1, CYP17A1, ODCP, CCDC62, RP11-58E21.1, VSIG1, FLJ42102, CDKL5, LGI1, PNLIPRP1, MRO, ZNF765,
IYD, SYNE4, RP11-566K19.12, LGSN, SLC36A2, FBXL18, HRH4, RIPPLY3, POU5F1B, RHBG, AC105339.1, ABCC13, TTC16, GOLGA6L22, HAP1, USP8, RP11-483G21.3, CDH18, DIRAS2, MDS2, AC010886.2, RP11-346I3.2, ZNF527, ZNF208, TLCD2,
SLC35E3, ATP6V0D2, ADAM3A, SLC9A4, CLNK, TAS2R4, HECW1, EYS, KLF2P4, ADGRG2, NR1I3, ZNF396, ZIM3, TPTE2P2, OLA1P3, VENTXP4, NKAP, TSSC2, OTOA, MGAT4C, ANKRD62, ZNF829, TMPRSS11BNL, DNAJB7, AKR1D1
